# AURKA (aurora kinase A)

Organism: Homo sapiens
Source: KEA3, Cheng.PPI library
Content: binding partners compiled by Cheng and colleagues

Interacting proteins (58):
AURKAIP1, BIRC5, BORA, BRCA1, BTRC, CALU, CDC20, CDC25B, CDKN2A, CEP131, CEP192, CHFR, CHUK, CKAP5, FABP5, FBXW7, GSK3B, H3-4, HDAC1, HDAC2, HDAC6, HDAC8, IKBKB, IKBKG, INCENP,
JTB, KIF11, KIF2C, LATS2, MBD3, MYCN, NDC80, NFKBIA, NIN, NME1, NUF2, PLK1, PML, PPP1CA, PPP1CC, PRKACA, PUM2, RAB10, RASSF1, SIRT3, SOD2, SUMO1, TACC1, TACC3, TFAP2A,
TLK1, TLK2, TP53, TP73, TPX2, UBE2L3, UBE2N, USP2
